Organism: Rattus norvegicus
Source: Gene Ontology annotations
Aspect: biological process
Evidence codes: IBA biological aspect of ancestor; IDA direct assay; IEA electronic annotation; ISO sequence orthology; ISS sequence or structural similarity

Genes annotated directly (5):
- Atl3 (atlastin GTPase 3): involved in, ISS (part of endoplasmic reticulum tubular network membrane organization); ISO
- Bnip1 (BCL2 interacting protein 1): involved in, ISS; IEA; ISO
- Atl2 (atlastin GTPase 2): involved in, ISO
- Vcpip1 (valosin containing protein interacting protein 1): involved in, IDA PMID:12473691; IBA
- Atl1 (atlastin GTPase 1): involved in, ISS (part of endoplasmic reticulum tubular network membrane organization); ISO

GO term: endoplasmic reticulum membrane fusion
The joining of 2 or more lipid bilayer membranes that surround the endoplasmic reticulum.
Identifier: GO:0016320
Synonyms: ER membrane fusion
Parent terms: is a endoplasmic reticulum organization; is a endoplasmic reticulum membrane organization; is a organelle membrane fusion
